# autotransporter activity

Organism: Pseudomonas aeruginosa PAO1
Source: Gene Ontology annotations
Aspect: molecular function
Evidence codes: IDA direct assay

Transports a passenger protein from the periplasm to the external milieu; the passenger protein and the porin are the N- and C-terminal regions of the same protein, respectively.

Genes annotated directly (1):
- PA0328 (hypothetical protein): enables, IDA PMID:22927813

Identifier: GO:0015474
Parent terms: is a porin activity
